microRNA set: NONHSAG013696
Species: Homo sapiens
Database: miEAA, NPInter mature

microRNAs (5):
hsa-miR-29a-5p, hsa-miR-29b-2-5p, hsa-miR-382-5p, hsa-miR-506-3p, hsa-miR-6835-3p
